Organism: Homo sapiens
Source: miEAA, NPInter mature

microRNAs (1):
hsa-miR-455-3p

microRNA set: NONHSAG050388
